Disease: pelvic inflammatory disease
Species: Homo sapiens
Database: Alliance of Genome Resources disease annotations
Description: A female reproductive system disease that is characterized by an infection of the female reproductive organs.
Identifier: DOID:1003
Synonyms: adnexitis; inflammatory pelvic diseases; PID
Parent terms: is a bacterial infectious disease; is a Pelvic Infection; is a Adnexal Diseases
Child terms with annotated genes: endometritis (5); salpingitis (1)
Evidence codes: IEA electronic annotation; IEP expression pattern

Associated genes (3):
- PTX3 (pentraxin 3): marker, IEP PMID:21679133
- IL4 (interleukin 4): implicated via orthology, IEA based on Il4 (Rno)
- CRP (C-reactive protein): marker, IEP PMID:21679133

Further genes annotated to more specific terms (6):
CASP3 CASP6 CASP7 CASP9 CFTR IL1A
